Organism: Homo sapiens
Source: Harmonizome dataset JASPAR Predicted Human Transcription Factor Targets 2025
Set type: transcription factor
Association: target gene-transcription factor associations predicted using known transcription factor binding site motifs
Measurement: association by computational motif search

Genes (2318):
AKAP17A, H4C15, TMEM225B, DDI2, MSR1, OR8U1, COPS2, GABRA1, FABP9, H3C7, OR2L2, OR4K17, OR2L5, OR8H2, TSPAN19, LRRIQ1, ZRANB1, BUB1B-PAK6, TUSC3, PLN, FABP2, GRID2, OPN1MW3, VPS72, ABCA10,
OR4Q2, KNL1, CCDC172, OR8I2, FCRLB, PCNX4, UBE2E3, AMTN, API5, PDK4, HTR3E, TAX1BP1, CYLC2, OR10K2, DNM3, CACNG8, ITGA10, SLC13A1, FGF12, SLC26A3, OR4N5, NME9, BMP4, OR2T5, ZNF596,
SLC38A1, COL14A1, MYPN, GMNC, PTPRQ, RNASE9, COL28A1, PRR23D2, RGS18, MIURF, OR4K5, DMAC1, DOT1L, PP2D1, SCYL2, DNAI7, MAPRE2, SLCO1B3, IMMP1L, CCDC152, TAAR8, EYS, DEFB112, TRPM8, GFRA1,
MEF2C, SELENOI, LIPI, DEFB114, GLMN, NPVF, MRPS35, SMARCAD1, CLDN12, PITRM1, IFNG, LYRM9, GALNTL6, GMNN, NDNF, SPTA1, EPYC, NIPSNAP3A, CREB5, OR51A7, OR2L3, RGS21, PCDHA6, OR9K2, ANGPTL3,
TAS2R10, FGB, FAABTP, ASB14, IBSP, OR6C3, CNTNAP2, OR4C6, OR5AL1, NNT, ICE1, ARTN, OR4M2B, OR4C16, ETFBKMT, GPHRA, PFDN4, WDR76, MFAP1, CD200R1, DHRS9, OR6C6, F13B, OR4F15, OPN3,
POLR1B, CEP290, GNAT3, OR52J3, IDO2, RIPOR1, GOLGA8N, PMF1-BGLAP, KLB, ETFRF1, RFPL4AL1, RFPL4A, TRIP4, PCLAF, OR5L2, PCDHA10, GRIA1, SLC15A5, GPR141, MYH4, NEBL, RGS1, MRPL48, SPINT4, LYG2,
IGSF6, CD163, ENAM, LURAP1L, MMP12, SLC9A4, ENTHD1, TMEM178A, EIF4EBP2, ELP4, OCLN, HYAL4, OR4P4, DEFB110, FOXC2, OR4N2, CST8, SCN3A, YY2, AGR3, RFTN2, TRIM51G, XIRP2, NPFFR2, FCER1A,
SLCO1B1, FKBP7, PMEL, FNDC7, ZBBX, TRAFD1, LSM6, CENPI, OR8H3, DTHD1, CEP128, OR4Q3, OR10G7, GJE1, CATSPERB, ZC3HAV1, VSIG2, OR51L1, ZFHX4, LEKR1, RBM14-RBM4, ZBTB33, SMIM30, LIX1, SULF1,
PRR27, RRH, LRRC69, IL9, EHHADH, FPR1, SLF1, IL2, OR8J3, SHROOM3, KCNJ2, PTPMT1, SNRPN, SLC18A1, DTX3L, LRRC19, PRODH2, ZNF620, ZNF619, DORIP1, DMTF1, FER, CELF5, TSPAN6, GNAO1,
P2RY12, MUC15, GSTA5, PIK3C2G, OMD, OR4C11, CCR2, ADH7, SFTA2, GEMIN2, GLRA2, DEFB130A, OR5T3, GLB1L3, CRLF2, CTR9, CSN1S1, CRISP2, OR52H1, MGAT4C, TAFA2, ANKFN1, OR5D18, ANKEF1, OTOL1,
FYCO1, CXCL10, SLC22A7, KLRF1, OR4S2, A1CF, FAR1, ZNF280A, KLF7, PCDHGA11, MRPL54, CDC14A, GABRG1, TM9SF4, KRT222, MARS2, SPINK6, TMEM212, PCDHA3, CTLA4, MOGAT1, SACS, HSFY1, GOLGA8T, GOLGA8H,
OR5L1, GJA8, GOLGA8J, ZNF124, PRKG2, CLEC17A, NKAPL, STRADB, CAPN7, RRAGB, OR10AG1, LRRN3, ZNF536, RBM27, DSCAM, XPOT, SNX7, CPA5, PHKA1, ZNF117, ERV3-1, NEO1, ASB11, ZFP37, OR52N4,
OR4K2, OR7C2, SSU72L6, GRWD1, GIMAP2, OR10K1, OR2G6, GYPE, CABLES1, UBN2, CYLC1, PCDHGA7, GPR65, PM20D2, TRIM22, FAM47E-STBD1, SLC25A46, OR10A4, GLYATL3, PCDHA4, EYA4, ZNF519, GPRC6A, AAR2, MC2R,
HECA, WDR17, TTC39C, NR2F2, CLEC7A, CFHR3, MYH15, CD101, TRAPPC3L, WFDC11, RNF20, PGAP4, OR52E1, ERCC1, FIBIN, CHGA, SORBS3, FUT5, KRT28, FMO3, ACSS3, SPX, PCDHA11, PPARG, DDAH1,
SPRY1, CASP1, HLA-DQB2, CYP7A1, TDRD15, ASB15, OR8S1, DUXB, ZFAND2B, ZMPSTE24, UBA3, HEPACAM2, CR2, KRTAP19-3, IQCJ, HAUS6, KRT24, TPX2, C8A, TMEM156, CXCL8, MGP, LHX8, LMOD3, H2AC25,
PCDHB15, ITFG1, ZFP2, CLCN5, OR2A7, PROC, LECT2, DLAT, PRAMEF26, IL17F, OR1L3, SMR3A, SNX2, ALG13, OR13G1, CCDC7, OR2T12, ANKRD30B, CSTL1, TRPA1, S1PR1, IGSF23, ZEB2, H2BC4, OR5T1,
KLRC4-KLRK1, DNASE2B, TAAR9, PEX7, CYP4Z1, PSMA7, CFAP54, CD200R1L, HTN3, OR5V1, PTHLH, CFHR4, CD83, MRNIP, UGT2A2, HLA-E, MARCHF7, TENT2, GSTO1, MYH10, EFCAB11, TDP1, ANGPTL1, GZMH, CPAMD8,
KIF2B, DGKB, CCDC169-SOHLH2, DAPK1, NOP56, GPR52, PNKD, COL4A2, TRIML2, RGMB, KRTAP20-2, FFAR4, RIPPLY2, GLCCI1, SGMS2, AASDHPPT, OR10G8, NDUFAF5, OR4K15, OR5AR1, H2AC11, ENPP4, TRIM49D2, ZNF892, TMEM202,
HOXC4, CLRN3, PNLIP, MACC1, OTOGL, NME5, EBAG9, OR4D10, BPNT1, PEX19, IDS, MEI4, OR5D16, DACT1, TUBD1, KRTAP21-2, STEAP2, MALRD1, KIF20B, ACSM3, ATP6V0D2, TEK, PRKCH, KLRC4, PCDHB11,
OR6C2, LPAR4, KIAA0825, PCDHGA5, EFCAB3, RFC3, ABCB5, OR5M1, COX7A2, GALNT15, DEFB130B, OR14L1, ADCYAP1, OR5H6, CA13, MYRFL, TFAP2B, TIPARP, ATG10, ZNF770, DLC1, OR13C9, NUBP2, SMTN, NMUR2,
DYNAP, PIGT, RHAG, FAM24A, CDH19, OR5P3, VWA5A, MECP2, OR5W2, CFH, UQCRC2, CEPT1, VN1R1, CARD18, TMTC3, CCDC91, FANCD2, PCDHB1, NYAP2, SPATA7, ADPRH, KDM3A, MYC, AMY2B, PCDHB13,
DDHD2, SLC34A2, SQOR, OR2J3, AGFG2, TMEM225, LPA, TMEM106A, CDK7, PRR20E, OR5T2, SCML4, ATAD2, LIPJ, UCHL1, OR4F17, SPDYE8, ITGAV, ELMOD1, ERMP1, ABCB1, FAM240A, C6orf89, APBB1IP, ERC2,
APOOL, ETNK1, NDEL1, GOLGA8Q, CLCA4, RPE65, MTUS2, NOX3, IL15, FANCC, AWAT1, IFNE, GHRHR, PPIG, OR6Y1, STARD3NL, UBE2NL, OR5B2, CLCN3, ZNF585A, TRIM13, SIN3A, PCDHB16, VIM, JHY,
GIMD1, SSU72L5, SORBS2, ARHGEF26, IMPG1, SLC38A9, NUDCD1, KRT20, GAPT, ARHGEF10L, TMPRSS11D, OPN5, BCAS4, ZKSCAN2, CSF1, OR10A7, OR1C1, OR4C45, CPNE2, PHLPP1, PGC, HTR2A, DDX60L, PLCL2, OR2M3,
CRYGS, NME4, PYDC2, TMEM179, NR2F1, NAPG, FUBP3, IL36RN, AKR1E2, SEMG1, ARHGAP11B, NPIPB11, GARIN4, DCN, POLM, CLEC2D, TNFRSF11B, GPA33, MIPEP, FMO4, OR8K1, CD163L1, DEFB119, SLC25A16, DNAJA1,
APTX, NAALAD2, SLC5A12, CDKL4, IFT22, PBRM1, ACSM4, EDA, FIGN, ASB4, OR5H15, HTR3B, CRNKL1, GABRG2, CCNB3, KLHL41, MMP10, OR4L1, MTG1, ZNF708, OR10G9, OR13C5, FAM240B, RBMX, OR5I1,
KRTAP21-3, KCNMB3, PDE8B, SLC25A38, GNL3, WDR41, DCAF8L2, NPIPB3, NPIPB4, TVP23C-CDRT4, POLR3B, POU1F1, KRTAP2-2, LRRK2, RNF125, MLPH, ATP12A, SELENOK, VWA2, APOH, TMOD1, CENPW, FOLR2, BEST3, DMRTA1,
LTBP1, CFAP73, EPCIP, ANKUB1, CARD8, MYOM2, SNX24, PNPLA8, GABRR2, DEFB107B, TAS2R39, GRAMD2B, PTP4A1, PCDHGA10, GYS2, PCDHGB3, DMAP1, MTR, RBM33-DT, TRPS1, CNDP2, TMPRSS11E, OR2T6, MFN1, SPRYD4,
MYH1, CHMP7, REXO2, CACYBP, TYRO3, OR2M2, PDE7B, PCDHA9, SEMA3A, FLG2, DPYD, TMEM191B, IFNA8, TECRL, SMU1, TRAK2, CXXC4, CXCL11, KDM4F, OR51F1, UBAP1L, FSTL5, ICOS, MFSD11, GTPBP1,
RMND1, DCPH1, PCGF6, ADRA1B, KRTAP4-9, LOC100996750, CRLS1, CDC42SE2, THEM4, SULT1E1, OR52E5, OR4B1, STAT4, LRRC70, SUGCT, PLA2G4A, SNX12, PTPRU, EVI5, CYLD, FRMPD4, TRIM49C, CSTF3, KRTAP9-8, KRTAP9-4,
OR6C76, SLC25A4, OR2C3, LRRC28, KRTAP19-8, FAM174B, TAF2, LCOR, NCF1, TMPRSS11A, PLCL1, EFCAB5, TUBAL3, IL20RB, KRTAP9-7, OR6C65, JAGN1, COPS7A, NOL6, OR4K14, HLA-A, CCDC179, DET1, FZD6, NMS,
DYRK1A, DTNA, CDK8, KCTD4, MRPS30, RPA3, MRPL47, BCAP29, OR10H2, ADH6, PCNX1, PROSER1, H4C7, ZNF546, PPP1R2C, DSG4, OR2T11, DLX1, SEC24C, TRPC1, CDADC1, CCDC66, WDR49, ZNF268, TOX4,
FSHB, AGPAT5, CASP3, CYTIP, KLRC1, GOLGA1, KRTAP6-1, WNT16, CLEC1B, HIF1AN, TOGARAM2, ZNF484, IPCEF1, WIPF2, OR8H1, MFSD1, CPHXL, PM20D1, PKN2, THEMIS, TNFSF15, KBTBD11, SH3YL1, OR4M1, LUM,
DPPA3, MAP1LC3C, ATXN7L3B, TMC1, DHDH, ZNF93, ACMSD, USP43, ZKSCAN3, OR11H7, NUBPL, RBBP5, DHRS2, FZD1, PCDHGB7, OR4K1, OR5F1, TRIM64, FAF1, SCPPPQ1, EPC1, DRC8, UBQLNL, KLHL4, LYRM7,
PPFIBP1, TFEC, TRIM24, VN1R5, MRPL15, CYB5R4, GKN2, ZBTB40, RBMXL2, DPH2, POSTN, ADAM28, RAVER2, MPZL3, CFI, COL5A2, ABCG1, PCDHGA2, SLC11A2, NDUFA8, KCNF1, OR2AP1, CFTR, SUCNR1, PROSER2,
MIA3, RSPH14, GLIPR1L1, RAB36, ZNG1B, IL33, COPS5, FUZ, SLC2A11, RTTN, STX19, LYZL4, PSKH2, TMED7-TICAM2, KLHL15, ARG2, MGAM2, RPAIN, COMMD4, OR13C2, ASMT, ARB2A, PARP15, ZNF18, MYRIP,
SPATA6L, MARCHF2, PPP1R12B, DEFB113, SMIM19, SERPINI2, PRRG4, GNG5, MACROH2A2, DUSP28, CTIF, CERKL, NFE2L1, CLPSL2, TRIM60, PDHX, PHF24, TCEANC, JAK2, ZNF486, ZNF90, ZNF99, MROH2B, GLTPD2, LIPK,
TECTB, OR51M1, OR5M3, HLA-B, ATP6V0A1, OR1L4, TM4SF4, SCHIP1, HADH, LRRC39, OR10A3, ZNF677, DCLRE1B, TRPC6, LEAP2, BCL2A1, OR6C68, RRM2, CR1, OR13D1, OR8J2, TMEM106B, OSBPL1A, SAXO1, RRAGA,
GLYAT, DNAJB13, TMEM244, DCTN3, VCX3B, OSTN, CDCA4, VPS13A, TMC5, PAPPA2, CMC2, ADAMTS13, KRT18, VLDLR, ODAM, TNPO1, CHST7, C8B, KYNU, F8, HSPA2, CLEC3B, ZNF554, TRPM3, ANXA10,
OR4E1, TNFSF11, MRRF, CEP41, FBN2, MBNL1, SEMA6D, RAB33B, SPDYA, PREX2, RASSF8, NXPE1, OR4K13, GABRR3, OR4A47, DMXL1, IL5, PDE11A, MCU, CAPN13, DEFB105A, LRIT3, H2AP, ZDHHC22, NSUN3,
PALS2, IRAK3, HEPH, OPRPN, PRC1, PCDHB3, PDXDC1, NXNL2, ELMOD2, INPP1, OR13A1, AFF1, EXOSC3, MYH8, TPH2, KRTAP4-8, ARL14EPL, ZNF444, SCN8A, LOC105378220, MMP1, HAUS2, LRRC57, SNCAIP, DBF4B,
DISP1, BTLA, PCDHB8, NPL, ZC3H12D, POC5, SLC22A10, PDCD2, DESI2, PCDHGA9, COQ3, NHLH2, ULK1, MIER3, CD274, ARHGAP5, ZNF830, PMPCB, WASF3, TNMD, LIPH, LYRM1, ERI2, CYP27A1, MITF,
PPARGC1A, APOL3, NOX5, MPZ, CDH12, HINT3, OTOR, A4GNT, ABCA6, PPIAL4E, LGSN, TRIM73, SPMIP7, SLC39A14, SLC35B1, DRAM2, OTX2, FOXG1, IL26, HTATIP2, TACC1, NELL2, NTAQ1, TMPRSS15, CCDC125,
BTN1A1, PCDHA8, ANTXR2, PSKH1, BFSP1, PPP2R3B, CCNB1IP1, OAS1, DSTN, DNAAF4, CEP162, GOLGA8B, NCOR1, KDM1A, TEX46, FAM43B, OR8B12, RBBP8, HABP2, CSRP3, FAM177B, JPT1, PLD3, DTX4, OTUB2,
PBDC1, OR10A2, SLC22A1, SCAF11, DDX52, SLC9B2, SENP8, SAMSN1, LDLRAD2, CNOT6, EHBP1, IFIT3, ALDH1L1, MRS2, TRIM64C, GOSR1, RAB11A, SMCP, HTN1, PYDC5, MOB4, GPC3, ST6GALNAC5, AKR1C1, VANGL2,
TRIM6-TRIM34, POLR3F, ABCC9, ACAD10, MSRB3, IFNAR1, OR14J1, MS4A1, MPV17L, SLITRK5, POLR1A, L3MBTL1, ZNF462, AK5, HESX1, XRRA1, SAP30BP, NANS, CEACAM21, CCDC116, RECQL5, SPCS2, OR5D3, USP53, PGAP1,
RAPGEF3, TNFAIP3, ADAD1, POU2F1, RPS8, CDC73, FBXW10, HEY2, ADGRL2, RNASE7, SERF1A, SERF1B, BCS1L, GNG12, INVS, ST8SIA3, KYAT1, RAP1B, TFAP2D, BAZ1A, RPL4, AGBL5, OR52A1, CENPF, SPINK14,
SHOC2, PNN, HOXD11, SEC24A, SIRT2, MOCS2, DEPDC4, AP1AR, MTRES1, OR4D6, CCDC83, PLSCR5, MRPL40, SLC30A6, STK17A, TLR10, HSD17B2, IL18R1, OR1B1, CFAP300, CLPSL1, NLRP4, MBNL2, PITPNC1, HSPA4L,
B3GNT4, ZNF107, GPR87, METTL2B, OR9I1, FNTA, CUBN, TAS2R9, OR2T10, TMEM252, SPAG6, OR8B3, ERCC6L, SCO1, CRYAB, ZMAT4, COX15, ARFIP1, HOXD8, MAP3K13, PAGE5, PAGE2, SUPT20H, SCGB2A2, ZNF670,
FAM110A, LACTB2, KRTAP6-3, PPP1R37, DOLPP1, WDR11, FAM204A, BROX, COX6C, ZBTB8A, LCE1F, IFIT1, ABCA12, DENR, FTO, PDHA2, FETUB, IL5RA, MICAL1, RSU1, SMIM47, SPATA13, ILDR2, THADA, MAEL,
BPIFC, CPLX4, TMEM63B, CCZ1B, KLRC2, ARID2, CASP10, PAPOLG, LRIF1, HOXA4, LANCL2, SYK, LYZL1, SPTSSA, HSFY2, IQCF5, SMARCC1, OTUD6B, NR3C1, TLR4, GFM2, NSA2, PAMR1, FUNDC2, ADAM20,
FGFR4, TPBG, FGL1, ZSCAN30, MCM3AP, CCNG1, ANKS4B, SLC6A15, RCBTB2, GGA1, PRKG1, PLGLB2, GUCY2D, MON1B, CLDN14, CMKLR2, DEFB106A, CCDC169, RBP3, OR5K4, MAGEB1, RBMXL3, AMACR, TMEM167B, RNF133,
PCDHA5, IL22RA2, TOR1AIP1, RIPK2, PCDHGB2, NCAM1, MYO16, CCDC38, UPK3B, NPIPB7, ANO5, BMP10, PLEKHA2, FANCL, PALMD, MANBAL, IL34, BLK, OR2D3, MS4A3, AGO3, ARHGEF11, EVA1A, OR4C13, KRTAP17-1,
DYNC2LI1, KRTAP20-4, DPH6, NAT9, CHMP6, GFRAL, LUZP2, CSDE1, SLC38A12, FOXN3, IFT88, OR7A5, PMEPA1, NEU3, OR7C1, PABPC5, PRXL2A, MARCHF9, ESYT3, TBPL1, CREBRF, RNASEL, PDE6H, SRI, OR51B4,
TCERG1, SULT1C3, TMEM126A, MAP3K19, MTERF3, OR51B2, EHF, BRINP2, ATP11C, DSPP, ACTL7A, OR9A2, ARRDC3, GRPR, HFE, LAIR1, EBLN2, OR5AS1, RASSF7, MMP26, FOXR2, COQ10B, SLC26A2, LMNTD2, EIF2S3B,
MCUB, CCDC175, INPP4A, WIF1, DDX25, ATAD1, ABT1, RNLS, ZBTB35, SLC40A1, ARL14EP, PUS3, OR1L8, GYPB, CRB1, ENPEP, DTX2, GPSM2, HOXB4, CFAP299, FAM131A, OR6C74, MSTN, GDNF, HADHB,
GLCE, OR52A5, AMBP, ANXA13, CCDC198, RASSF6, NKAPD1, ITGA2, ARL13A, CAPZA2, KLRB1, BTNL2, CMC4, FOSB, DNAJC21, GALNT18, GALNT5, RNASE3, PKP2, THAP5, SSU72L3, KLHL8, CAP1, ATF7IP, HDAC1,
COL4A6, COL4A5, OXSM, DYTN, SULT1C4, ANKRD1, LANCL1, ASPSCR1, OR6K6, CWC22, C3AR1, HAO2, BBOX1, CTXN2, OR52K1, PCDHGB5, SKA3, TXLNB, OR11H4, OR5P2, RAB44, NPIPB8, SHPRH, BPIFB6, ASPN,
ZNF664, OR4A16, DTWD1, FAM227B, TBC1D8B, LYPLAL1, BRIX1, RFPL4B, OR8B8, OR7G2, MYCN, GTPBP8, SNU13, PTPRM, NBPF19, ARHGEF9, ENY2, KDSR-DT, SAMD9L, SPDL1, CPM, FUT8, ASCL5, FARSB, AKAP9,
TRIM38, CCL18, GPATCH2L, UGT3A1, PCDHGB4, OVCH2, SEZ6, HIKESHI, OR3A2, MAST3, CCDC82, JRKL, MIOS, OR1R1, ALDH1B1, GLRB, SALL4, KDM2B, PKIB, SERINC1, ZNF672, RHOH, ZNF480, OR4C15, FMNL1,
KRTAP19-5, ZKSCAN8, CSGALNACT2, OR4C46, RAB14, TLR2, OR5A2, PLEKHG7, TSLIG3B, COLEC10, RALGPS2, CADPS2, GLIPR1L2, RBMS3, SLC35A1, FAM228B, SF3B6, UNCX, BAG2, ZNF681, STIM1, KIAA1210, PCED1B, BMX, LARP1B,
DEFB103A, GCNA, QPCT, GLIS3, CRISP3, TBX6, EMB, CHCHD2, IL21, ZNF157, CST9L, OR5D13, MBOAT4, HTR4, INO80B, PLAAT3, FAM181A, MAGEB2, TOM1, ADD3, DUSP14, PCDHB6, TAS2R7, KRTAP20-3, MSS51,
GPR183, CHCHD1, COMMD3, NFAT5, TCEAL2, RXFP2, HRNR, SYT1, MGAT4A, SHLD2, MDFI, USP26, CCR8, ITGBL1, GNAS, GNG11, SMNDC1, ZCCHC8, PFKM, GPR4, OR1S1, GFI1B, TTLL3, AIG1, NAMPT,
STMND1, DDX5, UTP6, CSF2, POFUT3, PHF3, POLDIP3, PAFAH1B1, LCE2D, ECD, NPR2, TCHHL1, PTX3, POLR2K, PPM1B, ZMIZ2, G6PC2, TDO2, LRGUK, ANO3, TMLHE, PRPSAP2, BORCS7, FLACC1, TMEM272,
TMEM160, BCO1, DEFB116, PAPPA, RYBP, ATP13A3, G6PC1, PRPF38A, HGD, KCNU1, RPL38, RPL17-C18orf32, DMRTC1B, SAYSD1, LGALS9C, CDC42EP3, ADGB, PSMC2, RNF180, CFC1, OR2K2, EPHA3, DVL3, DUSP22, GALNT1,
LRRC2, AARSD1, TM7SF3, STAB2, SGCA, TCF7L2, GSDMC, CTAGE8, PCM1, SLC7A9, SLMAP, WIPI2, SLC18B1, ZNF608, GCG, PLAAT2, LOC101928965, ARHGAP11A-SCG5, RMDN2, ALMS1, DCBLD1, ABCC10, TSPAN13, GZMK, RPS6KB1,
SCRN3, GEMIN8, CD300E, S100G, CIRSR, LYG1, PARM1, TARP, VEGFD, GARIN2, LNP1, TOMM70, WFDC10A, ZNF410, NOBOX, OR10T2, FAM229B, SACK1B, IMMT, HAO1, COX6A2, SPAG5, EVI2B, ZNF2, GULP1,
MRO, OR7D4, PPP1R36, FKBP14, CASQ1, DCD, NUP133, CUTC, ESM1, TMEM74, CP, ART4, ZNF331, FNDC3A, TCEAL8, ZNF302, MMP13, SCGB2B2, NUP155, ASAH2, PIAS1, NDRG1, TLR3, RUBCNL, SPIRE2,
SLC19A2, LPL, ELAVL2, ZNF396, DNAH11, SNTG1, SLC22A5, KANSL3, FER1L5, ZNF66, CALD1, ZNF518A, TRPC5OS, HOOK3, LEMD3, FBXO2, OR5K2, RBM11, MUC7, UBR3, USH2A, CNGB3, FAM20B, MRPL39, MT1F,
MSI2, FIP1L1, OR5B12, SCYGR3, ERVV-1, GSTA1, ANGPT2, PCDHGB6, OSTM1, NR2E1, NCK2, CDC16, CDH10, NOX4, TMEM72, GJA10, FSIP2, TUBA4B, ZIM3, PIN4, SMC3, VSIG1, FBXO38, SLC10A5, RARS2,
ORC3, GPHN, RESF1, CDCA7, SLITRK1, TNKS, LDHD, OR2L13, HELT, VPS45, ASXL3, CYSLTR1, MAGOHB, STK16, GLB1L, DCX, CHCHD5, WDR54, PA2G4, RUNX1, SCYGR2, SUCLG1, ITPRID1, SERPINB3, SERPINB4,
CYP2C19, KRTAP22-1, BCAS2, ZNF235, PCDHB12, AP5M1, PYROXD1, CSNK2A2IP, CNBD1, IFI16, AMBN, ZNF765, RXRG, VCX, ATP13A5, RB1CC1, OR2M4, OR10W1, CLEC12A, ARMC8, KRTAP8-1, ARPP21, NUSAP1, ZNF583, RIGI,
IFT54, EQTN, PCDHB14, ZNF292, SRSF8, TAAR1, TNFAIP6, RTCA, ZNF705B, ERMN, UFM1, USP34, SEMA3C, TRIM49B, ATMIN, HEXB, OR5AU1, EMCN, CHD1L, LPXN, KCNJ6, RPN2, GARIN1B, TMEM218, KRTAP6-2,
ANTXRL, ANKRD49, LGALS3, SLC2A2, MRE11, SERPINC1, ZNF479, ECM2, MINDY4B, CFAP126, TAAR2, LYPD6, XTBD1, PANK2, OR6C4, SPATA4, OR2AK2, HHAT, TMPRSS11F, UGT2B28, ACOD1, OR6P1, EYA1, CTSS, KRTAP10-8,
OR2B11, GC, DEFB132, ACP2, MGA, ZBED3, SPATA31F1, PDSS2, CPA4, ARL4A, PCNP, DLGAP5, EPB41L1, RNF128, ATP2C1, DYDC2, QRSL1, RTN4IP1, ZNF14, FFAR2, PTPRC, UGT2A3, TAF15, SPRR2E, IARS1,
PLS3, UBXN4, KRTAP3-2, H2AC4, FBXO45, REPIN1, TMEM100, PADI3, NUDT21, NLRP7, KHNYN, FSBP, PWWP3B, DAW1, CWH43, SBDS, OR56B4, GCM1, BRPF3, CACNA1C, LCE1C, ZNF485, ADAMTS15, GUCY1A1, MMAB,
KCMF1, CASD1, CNTD1, P2RY10, MT2A, CDC5L, SLC27A2, SUN5, CLEC2A, FAM110B, COA3, MVK, SLFN11, GRXCR1, NAA35, WDPCP, TBC1D8, CNOT11, SUGT1, DNAJB6, SOSTDC1, RPTN, TEKT3, BOLL, PLGLB1,
OR10G4, ST18, MYL1, JCHAIN, CTNNB1, LCA5, TLR1, TLR6, GTF2E1, IHO1, TMEM260, MLH3, ZNF24, RPS27L, TEX13D, NPM2, GDPD4, ZKSCAN1, FGFBP2, ABAT, KRTAP1-4, OR9H1, HOXA1, C1D, OR1D5,
RNF10, OR2A5, FAM186B, PPP1R16B, TMEM209, ADGRF4, DYNC2H1, DIS3L, ADAM32, KLRK1, RFK, SLAMF7, TMPRSS2, DPY19L4, IFT43, LRRC37A2, ZNF595, OR11H1, OR11H12, RHNO1, TGFBR1, OR5B21, ABCA5, PSMD6, MAGED4,
KRTAP27-1, MED28, YTHDC2, SLC39A13, MAPKAPK2, EPGN, OLR1, SNAI2, KRTAP4-11, CASP4, OR8A1, KCNAB1, UFL1, OR12D2, TRO, LDHB, IL31RA, WDR72, MAPK4, DAZL, PCDHA1, PDE6C, RHOXF2, SERTAD4, NEUROD1,
ZDHHC23, MAB21L1, PTCHD4, TSHZ1, ATP23, AQP9, IMPG2, CNTN5, MYO1B, SLC9A9, ZNF267, UBA5, MAP9, PACRG, RBM25, AREG, FAM3C, GNLY, FMNL1-AS1, PLEKHS1, NEUROD4, PIKFYVE, PKP1, IDH1, PCDHA2,
RNF212B, DDX18, KLHL10, CTSV, ARMCX5, PPM1E, ZNF728, SRD5A3, CLRN1, TRIM43, LY6G6F, CD2, SP140, SF3B5, CD53, MKRN3, TRIM43B, NFIA, CRIPTO3, SPRY3, ZNF112, SMAD1, CLVS2, LMO7, DUSP11,
OR11A1, UTS2, ABCA9, OR8G1, PTPRF, SNRNP70, BAALC, TRIM48, GJA9, FRMD4A, OR56B2, KERA, UBASH3B, GLRX5, SMC4, FRS2, WNK1, HERC6, CCDC157, GNG2, ZBED11, SF3A1, CLDN23, PATJ, MUC13,
SFT2D2, IQCJ-SCHIP1, FBXO16, ZNF621, OR51T1, TRIM40, DPP10, MSANTD3-TMEFF1, BBS12, CARD6, SPATA31G1, NXPE3, SARM1, KCNH5, DCUN1D3, TAFA4, OR2T27, PCDHGC3, TTC8, KNSTRN, GSPT2, ACYP1, ATP1B3, SLC31A2, ARHGAP19,
BRIP1, VWA3B, OR6A2, PRELP, KRTAP7-1, SLC14A2, MRGPRX3, SLC43A3, OR2B6, PI3, DEFB127, GUCY2F, SYNPR, SLC39A12, OR5H14, LBR, SEMA6B, TSPAN4, ACTR2, DIPK2B, FIG4, SPATA31H1, TMPRSS11B, CNTF, M6PR,
SLC22A9, SLC25A12, METAP1D, REXO5, H2BC11, MPP2, WDR19, TSHB, LIN28B, CEP97, RPS7, EIF5AL1, RIMS1, TMEM181, OR12D3, FAM170A, ATP2B4, CGGBP1, CLK4, SLC19A1, DSG1, RBM46, PRPF38B, H2BN1, DLG1,
TRIM55, LYST, TARBP2, ZAR1, DAOA, MZT1, HMGB1, OR2Z1, DNAL1, SELE, POLR3E, KCTD20, ARID1B, RNF185, FGA, MUS81, BRDT, SZT2, MED8, NKTR, OR5K1, OR2T3, TNFSF13B, RAD17, SUDS3,
RPS26, OR10R2, CT45A8, POMT1, LRRC37A3, RASGRP3, SNX31, CLDN34, KCNJ15, KCNH7, RGPD1, MITD1, OR2W3, GSTM5, SERPINE3, MRPL30, OR5BS1, SEPTIN14, TAS2R40, PCDHB5, SWT1, CWC27, FEZF2, PPID, AS3MT,
B3GNT6, LCLAT1, ATP6V1G2, SPRR2B, RIT2, DNAJB4, ZMYM4, IL23R, MKRN2OS, NT5DC1, ZNF217, FABP4, NME7, BLZF1, FRK, FYB1, TINAGL1, KDM8, ZBTB37, UTP14C, CNTNAP5, H1-4, SPINK5, PAK4, AGAP4,
KIF14, PGM1, RHOBTB3, UGT2A1, LIFR, VNN2, ZP2, TRIM26, SDSL, PPP6R2, TNFRSF1B, APOD, TMEM154, HNRNPH3, OSBPL6, CT55, KRTAP19-4, RPL11, NTMT2, KCTD11, SPATA18, POLR3C, NRM, RNF115, FRRS1,
PIBF1, OR2A14, PLPPR2, AIF1, ZSCAN5C, IL27, RAC2, SLC44A1, CCL20, ALDH8A1, PCDHB2, SCG5, KRT39, ZNF727, OR8J1, CPT2, CCDC70, KCTD15, CDPF1, LRRC17, KRTAP5-2, ZNF776, TIA1, TBK1, ZC3H11B,
OR6N1, MUC21, ARHGAP11A, RORA, ID4, ATP5PB, SCTR, NT5M, RERG, RUNX2, WDR44, EBLN1, EXOC4, REG3A, OR2AT4, GNRH1, ADH1B, CHMP4B, STK35, APH1B, VPS41, TRHR, MBNL3, TMEM207, SEC22A,
CEP78, PIGA, SLC35F3, TRHDE, TYR, ALPK3, FAM47C, FGF7, CRYGC, ISCU, COX7C, SMC6, RNF144B, OR52N1, CLCA1, ANAPC16, DCT, N4BP1

Gene list: NKX6-1
NK6 homeobox 1. In the pancreas, NKX6.1 is required for the development of beta cells and is a potent bifunctional transcription regulator that binds to AT-rich sequences within the promoter region of target genes Iype et al. (2004) [PubMed 15056733].[supplied by OMIM, Mar 2008] (NCBI Entrez Gene Database, 4825)
Link: https://ncbi.nlm.nih.gov/gene/4825
